Ribosomal protein S6 kinase alpha-1 (RSK1)
Therapeutic Target Database, patented-recorded target

Gene: RPS6KA1
Synonyms: p90S6K; p90RSK1; p90-RSK 1; S6K-alpha-1; Ribosomal S6 kinase 1; RSK-1; MAPKAPK1A; MAPKAPK-1a; MAPKAP kinase 1a; MAPK-activated protein kinase 1a; MAP kinase-activated protein kinase 1a; 90 kDa ribosomal protein S6 kinase 1
Class: Kinase
EC number: EC 2.7.11.1
Function: In fibroblast, is required for EGF-stimulated phosphorylation of CREB1, which results in the subsequent transcriptional activation of several immediate-early genes. In response to mitogenic stimulation (EGF and PMA), phosphorylates and activates NR4A1/NUR77 and ETV1/ER81 transcription factors and the cofactor CREBBP. Upon insulin-derived signal, acts indirectly on the transcription regulation of several genes by phosphorylating GSK3B at 'Ser-9' and inhibiting its activity. Phosphorylates RPS6 in response to serum or EGF via an mTOR-independent mechanism and promotes translation initiation by facilitating assembly of the pre-initiation complex. In response to insulin, phosphorylates EIF4B, enhancing EIF4B affinity for the EIF3 complex and stimulating cap-dependent translation. Is involved in the mTOR nutrient-sensing pathway by directly phosphorylating TSC2 at 'Ser-1798', which potently inhibits TSC2 ability to suppress mTOR signaling, and mediates phosphorylation of RPTOR, which regulates mTORC1 activity and may promote rapamycin-sensitive signaling independently of the PI3K/AKT pathway. Mediates cell survival by phosphorylating the pro-apoptotic proteins BAD and DAPK1 and suppressing their pro-apoptotic function. Promotes the survival of hepatic stellate cells by phosphorylating CEBPB in response to the hepatotoxin carbon tetrachloride (CCl4). Mediates induction of hepatocyte prolifration by TGFA through phosphorylation of CEBPB. Is involved in cell cycle regulation by phosphorylating the CDK inhibitor CDKN1B, which promotes CDKN1B association with 14-3-3 proteins and prevents its translocation to the nucleus and inhibition of G1 progression. Phosphorylates EPHA2 at 'Ser-897', the RPS6KA-EPHA2 signaling pathway controls cell migration. Serine/threonine-protein kinase that acts downstream of ERK (MAPK1/ERK2 and MAPK3/ERK1) signaling and mediates mitogenic and stress-induced activation of the transcription factors CREB1, ETV1/ER81 and NR4A1/NUR77, regulates translation through RPS6 and EIF4B phosphorylation, and mediates cellular proliferation, survival, and differentiation by modulating mTOR signaling and repressing pro-apoptotic function of BAD and DAPK1.

Drugs by highest clinical status
Patented: 1,6-diazanaphthalenes and pyrido[2,3-d] pyrimidine derivative 1 (inhibitor); Heterocyclic derivative 26 (inhibitor); 1,6-diazanaphthalenes and pyrido[2,3-d] pyrimidine derivative 2 (inhibitor); Pyrrolo[2,3-d]pyrimidine derivative 1 (inhibitor); Pyrrolo[2,3-d]pyrimidine derivative 2 (inhibitor)
Preclinical: BI-D1870 (inhibitor)
Investigative: GSK-1838705A (inhibitor); PMID19364658C33 (inhibitor)
